Transcription factor: NEUROD6 (neuronal differentiation 6)
Species: Homo sapiens
Database: ChEA3 tissue library, upper GI
Content: genes co-expressed with the factor in samples of this tissue

Co-expressed genes (300):
TRPC6P1 SNX19P1 OR8C1P RP11-556G22.1 MT1HL1 VGLL2 CH17-472G23.1 ZBTB8OSP2 RP11-323I15.3 MTCO1P19 CTA-246H3.11 AC007204.3 AC006987.4 RP11-28P17.3 ANGPTL5 CES5A RAPSN SLC4A10 TPT1P12 CHRNA4 CYP4A22 PRM3 DPRXP4 DLL3 RP11-462D18.2
PCDHA6 PGBDF ZNF804B RP11-329A14.1 BLOC1S5-TXNDC5 OACYLP PKD1L1 GOLGA6L6 GRIN3A CCDC144CP RP11-638I2.10 FGFBP2 RP13-140E4.1 TLX2 RPL7P59 TCF15 MTCO3P19 ANKRD20A10P ZMAT4 SGIP1 RP11-389O22.4 DRD5 ANP32BP3 FRRS1L UNC5D
APOBEC3H BAALC RPEL1 RP3-422G23.4 UNC5A CCDC160 ELOVL2 RP4-641G12.4 SERPINE3 SSX7 LSMEM1 TUBBP8 TMEM196 ZSWIM6 TEX14 RTN4R OLIG1 NOS1 AC010980.2 DNAJC6 CNGB1 MYF6 NPPA KCNH6 SELENOV
GAL RIT2 SMIM21 RP11-113C12.4 CHAC2 OR6K1P ETV1 EI24 SHD MAP2 FAM131C C17orf107 PCDH15 CTD-2613O8.1 SCGN MTND4P16 GTF2H2C_2 ADCYAP1 DCLK1 DRAXIN KCNN1 SHISAL2B PIWIL1 STK32B HTR3D
LYSMD2 TRBV6-7 ITPKA PRR35 OR51B8P DOCK7 RNF11 AC139712.2 TAF1B LCLAT1 HS6ST3 RP11-289K10.1 BMP6 AC073465.3 GNAO1 MAPT RP6-204F4.2 MTARC1 KCTD9P4 RP1-121G13.3 H2AC2P MACROD2 SORCS1 PCDHA1 HTR1A
RP11-6K23.1 RP11-115L11.1 PLCB4 DLX3 CTD-2054H24.1 DEFB127 TGFBR3L TBX3 CHRNA3 AC009950.1 TSTD2 BORCS5 FTLP4 RP11-6J24.3 TRIB2 SCG3 FAM170A RPS12P26 DGAT2L7P EPHA4 TRAPPC5 RET CAMK4 RAB6B PHYHIPL
PFDN4 TRNT1 KAT14 RPL5P8 AKAIN1 MAPK10 OR52L1 ST13P19 IL13 MED12L CCN3 CHD7 TSLIG1 NCOA6 RP11-430C1.2 MAGED1 CIMIP6 RPL7P35 ZNF653 BEST1 CEP89 MRPL42 RP11-507E23.1 DHRS7B SSX13P
VGLL1 GGCX GARNL3 SPATA6L QTMAN ARC PCYT1B MTCYBP9 STAC2 DNER NEDD4 FOXG1 AMER2 AC003006.7 NEXMIF SCN3A FAM222A MTND4P32 ABLIM2 ASL LRRC8B MAP1B RP11-58K22.2 ATP6V1G2 RCC2P3
WSCD2 SLC37A3 PZP RP11-347C18.1 HNRNPA3P16 OR11G2 BRWD3 ATG4AP1 GRK3 EPM2AIP1 TRMT1L RP1-72A23.1 CIBAR1 KIR2DL1 PABPC5 GAPDHP63 XXBAC-BPG16N22.5 SLC33A2 RP11-467D10.2 OR4D1 TUBGCP5 KCNC1 RALGDS SMNDC1 N4BP2
BRD10 MAP7D2 RP11-561O4.1 CNIH1 CCNC EIF4E F12 PPP2R1A NSRP1P1 RP11-252C24.2 PCLO HMGN1P15 TULP3P1 SPATA3 TADA2A VIP PRRX2 SLC1A2 C5orf24 PCDH10 C1GALT1P3 PGBD4P5 PIERCE2 UBAP1L TMEM92
OR51A7 ZKSCAN3 NRBP2 POLR2E FILIP1 ZDHHC22 MRPS16 GM2AP2 TMEM212 ARID4A MANF RP11-254A17.1 RP11-74M13.6 CTA-963H5.5 NUP62CL MAGED4B RP11-272G22.2 CT45A8 TTL HLA-DQA1 ERC1 RP11-126M14.1 C8orf74 RPS3AP53 RPL21P7
GRAMD4P2 OR8K2P TMEM169 PRRG4 WNT4 COX7A2L CHRNA2 PSPN CCDC90B TMIE NPM1P2 MTCO2P9 RAB33A CADM1 WSB2 RGS17 SALL4 NOL4 GTF2E1 RP11-451J24.1 CTD-2045M21.1 RP1-27O5.3 IGSF9 IGLJCOR18 SRIP3
